# BIOCARTA_P38MAPK_PATHWAY

Organism: Rattus norvegicus
Source: MSigDB C2, Enrichment Map gene sets
Note: members projected from human orthologs

Genes (33):
- Map3k7 (mitogen activated protein kinase kinase kinase 7)
- Mapkapk2 (MAPK activated protein kinase 2)
- Hspb2 (heat shock protein family B (small) member 2)
- Max (MYC associated transcriptional regulator X)
- Traf2 (Tnf receptor-associated factor 2)
- Atf2 (activating transcription factor 2)
- Stat1 (signal transducer and activator of transcription 1)
- Myc (MYC proto-oncogene, bHLH transcription factor)
- Elk1 (ETS transcription factor ELK1)
- Grb2 (growth factor receptor bound protein 2)
- Map2k4 (mitogen activated protein kinase kinase 4)
- Mapkapk5 (MAPK activated protein kinase 5)
- Rps6ka5 (ribosomal protein S6 kinase A5)
- Pla2g4a (phospholipase A2 group 4A)
- Tgfb2 (transforming growth factor, beta 2)
- Daxx (death-domain associated protein)
- Map3k9 (mitogen-activated protein kinase kinase kinase 9)
- Tgfb3 (transforming growth factor, beta 3)
- Mapk14 (mitogen activated protein kinase 14)
- Mknk1 (MAPK interacting serine/threonine kinase 1)
- Tgfbr1 (transforming growth factor, beta receptor 1)
- Creb1 (cAMP responsive element binding protein 1)
- Map3k1 (mitogen-activated protein kinase kinase kinase 1)
- Rapgef2 (Rap guanine nucleotide exchange factor 2)
- Tradd (TNFRSF1A-associated via death domain)
- Hspb1 (heat shock protein family B (small) member 1)
- Rac1 (Rac family small GTPase 1)
- Tgfb1 (transforming growth factor, beta 1)
- Ddit3 (DNA-damage inducible transcript 3)
- Hras (HRas proto-oncogene, GTPase)
- Shc1 (SHC adaptor protein 1)
- Map2k6 (mitogen-activated protein kinase kinase 6)
- Ripk1 (receptor interacting serine/threonine kinase 1)
